Gene list: ALDH6A1
Species: Homo sapiens
Database: Harmonizome dataset Pathway Commons Protein-Protein Interactions
Description: aldehyde dehydrogenase 6 family, member A1. This gene encodes a member of the aldehyde dehydrogenase protein family. The encoded protein is a mitochondrial methylmalonate semialdehyde dehydrogenase that plays a role in the valine and pyrimidine catabolic pathways. This protein catalyzes the irreversible oxidative decarboxylation of malonate and methylmalonate semialdehydes to acetyl- and propionyl-CoA. Methylmalonate semialdehyde dehydrogenase deficiency is characterized by elevated beta-alanine, 3-hydroxypropionic acid, and both isomers of 3-amino and 3-hydroxyisobutyric acids in urine organic acids. Alternate splicing results in multiple transcript variants. [provided by RefSeq, Jun 2013] (NCBI Entrez Gene Database, 4329)
Link: http://www.ncbi.nlm.nih.gov/gene/4329
Set type: interacting protein
Association: protein-protein associations from low-throughput or high-throughput protein-protein interaction data
Measurement: association by data aggregation

Genes (19):
CARS2, CLPB, DDX5, EEF1A1, ETF1, GLUD2, KIFC1, LMO2, NT5DC2, PDIA5, PKP2, PRORP, RARS2, RTCB, SARS2, SHMT2, TRMT10C, TUFM, UBC
